Phenotype: abnormal external gill morphology
Species: Xenopus tropicalis
Database: Xenbase phenotype annotations
Description: Any unspecified morphological anomaly of the external gill, such as, for example, abnormal shape or colour.
Identifier: XPO:0103175
Synonyms: abnormal morphology of external gill

Genes whose perturbation gives this phenotype (1):
- pax9 (paired box 9): CRISPR PMID:32813698
